Organism: Mus musculus
Source: Gene Ontology annotations
Aspect: molecular function
Evidence codes: IBA biological aspect of ancestor; IEA electronic annotation; ISO sequence orthology; ISS sequence or structural similarity

Genes annotated directly (2):
- Impa1 (inositol (myo)-1(or 4)-monophosphatase 1): enables, ISS; IBA; ISO; IEA; 2 more
- Impa2 (inositol monophosphatase 2): enables, ISS; IBA; IEA; ISO PMID:11418250; 1 more

GO term: inositol monophosphate 1-phosphatase activity
Catalysis of the reaction: 1D-myo-inositol 1-phosphate + H2O = myo-inositol + phosphate.
Identifier: GO:0008934
Parent terms: is a inositol monophosphate phosphatase activity
